Organism: Mus musculus
Source: CellMarker 2.0
Tissue: Undefined
Condition: Leukemia

Marker genes (3):
- Cd34 (CD34 antigen): review (PMID 23540661)
- Cd38 (CD38 antigen): review (PMID 23540661)
- Cd47 (CD47 antigen (Rh-related antigen, integrin-associated signal transducer)): review (PMID 23540661)

Cell type: Cancer stem cell, Undefined, Leukemia
Papers: Strategies for isolating and enriching cancer stem cells: well begun is half done. Stem cells and development 2013 (PMID 23540661)
